Organism: Danio rerio
Source: Gene Ontology annotations
Aspect: biological process
Evidence codes: IDA direct assay; IGI genetic interaction; IMP mutant phenotype

Genes annotated directly (7):
- pierce1 (piercer of microtubule wall 1): acts upstream of or within, IGI with ZFIN:ZDB-GENO-240311-1 PMID:34715025
- pitx2 (paired-like homeodomain 2): acts upstream of or within, IDA PMID:10662647
- cfap298 (cilia and flagella associated protein 298): acts upstream of or within, IMP PMID:40955177
- foxh1 (forkhead box H1): acts upstream of or within, IMP PMID:21637786
- mmp21 (matrix metallopeptidase 21): acts upstream of or within, IMP PMID:36123719
- vangl2 (VANGL planar cell polarity protein 2): acts upstream of or within, IMP PMID:37815931
- nkd1 (NKD inhibitor of WNT signaling pathway 1): acts upstream of or within, IMP PMID:20858476

GO term: embryonic heart tube left/right pattern formation
The pattern specification process that results in the subdivision of the left/right axis of the embryonic heart tube in space to define an area or volume in which specific patterns of cell differentiation will take place.
Identifier: GO:0060971
Parent terms: is a left/right pattern formation; part of embryonic heart tube development
